# PMC2742584__F7

Organism: Homo sapiens
Source: Harmonizome dataset PFOCR Pathway Figure Associations 2023
Set type: pathway

Interaction networks of As sensitivity in yeast (Pathway Figure Optical Character Recognition, )

Genes (8):
- RAD50 (RAD50 double strand break repair protein)
- RFC4 (replication factor C subunit 4)
- RFC5 (replication factor C subunit 5)
- MRE11 (MRE11 double strand break repair nuclease)
- WDHD1 (WD repeat and HMG-box DNA binding protein 1)
- ATM (ATM serine/threonine kinase)
- RFC2 (replication factor C subunit 2)
- RFC3 (replication factor C subunit 3)

Study: PMC2742584
Link: https://pfocr.wikipathways.org/figures/PMC2742584__F7.html
